Organism: Saccharomyces cerevisiae S288C
Source: Alliance of Genome Resources disease annotations
Evidence codes: IEA electronic annotation; IGI genetic interaction; IMP mutant phenotype; ISS sequence or structural similarity

Associated genes (1):
- HTS1 (histidine--tRNA ligase): implicated, IMP PMID:39530218; IGI PMID:39352000; ISS based on HARS1 (Hsa) PMID:22930593; 4 more | implicated via orthology, IEA based on HARS1 (Hsa)

Disease: Charcot-Marie-Tooth disease, axonal type 2W
A Charcot-Marie-Tooth disease type 2 that has material basis in heterozygous mutation in the HARS gene on chromosome 5q31.
Identifier: DOID:0110162
Synonyms: AUTOSOMAL DOMINANT CHARCOT-MARIE-TOOTH DISEASE TYPE 2W; CHARCOT-MARIE-TOOTH DISEASE, AXONAL, AUTOSOMAL DOMINANT, TYPE 2W; Charcot-Marie-Tooth disease type 2W; Charcot-Marie-Tooth neuropathy, type 2W; CMT2W
Parent terms: is a Charcot-Marie-Tooth disease type 2; is a autosomal dominant disease
